Organism: Homo sapiens
Source: Harmonizome dataset GeneRIF Biological Term Annotations
Set type: biological term
Association: gene-biological term associations from literature-supported statements describing functions of genes
Measurement: association by literature curation

Genes (67):
- PTGS2 (prostaglandin-endoperoxide synthase 2)
- MMP9 (matrix metallopeptidase 9)
- TNNT2 (troponin T2, cardiac type)
- PPARG (peroxisome proliferator activated receptor gamma)
- S100B (S100 calcium binding protein B)
- MYD88 (MYD88 innate immune signal transduction adaptor)
- PKNOX2 (PBX/knotted 1 homeobox 2)
- PLAUR (plasminogen activator, urokinase receptor)
- AMH (anti-Mullerian hormone)
- IRF8 (interferon regulatory factor 8)
- IL1A (interleukin 1 alpha)
- BMP2 (bone morphogenetic protein 2)
- PGR (progesterone receptor)
- CHAT (choline O-acetyltransferase)
- SOS1 (SOS Ras/Rac guanine nucleotide exchange factor 1)
- TP53 (tumor protein p53)
- CHRNA6 (cholinergic receptor nicotinic alpha 6 subunit)
- IFNG (interferon gamma)
- SPI1 (Spi-1 proto-oncogene)
- VTN (vitronectin)
- PPP1R1B (protein phosphatase 1 regulatory inhibitor subunit 1B)
- PLAU (plasminogen activator, urokinase)
- TNF (tumor necrosis factor)
- FMR1 (fragile X messenger ribonucleoprotein 1)
- ATF4 (activating transcription factor 4)
- IL1B (interleukin 1 beta)
- IRF2 (interferon regulatory factor 2)
- SNCA (synuclein alpha)
- FBN1 (fibrillin 1)
- CD40 (CD40 molecule)
- WRNIP1 (WRN helicase interacting protein 1)
- CHRNB3 (cholinergic receptor nicotinic beta 3 subunit)
- ITGB2 (integrin subunit beta 2)
- SMARCB1 (SWI/SNF related BAF chromatin remodeling complex subunit B1)
- TNNI3 (troponin I3, cardiac type)
- NF1 (neurofibromin 1)
- CACNA1C (calcium voltage-gated channel subunit alpha1 C)
- MCPH1 (microcephalin 1)
- PABPN1 (poly(A) binding protein nuclear 1)
- LOX (lysyl oxidase)
- NPPB (natriuretic peptide B)
- CRP (C-reactive protein)
- SLC38A2 (solute carrier family 38 member 2)
- ATM (ATM serine/threonine kinase)
- GRB2 (growth factor receptor bound protein 2)
- ABCC10 (ATP binding cassette subfamily C member 10)
- MTA3 (metastasis associated 1 family member 3)
- IDO1 (indoleamine 2,3-dioxygenase 1)
- DARS2 (aspartyl-tRNA synthetase 2, mitochondrial)
- PLA2G15 (phospholipase A2 group XV)
- MED26 (mediator complex subunit 26)
- CEBPB (CCAAT enhancer binding protein beta)
- IL6 (interleukin 6)
- ERG (ETS transcription factor ERG)
- ITGAM (integrin subunit alpha M)
- CEBPA (CCAAT enhancer binding protein alpha)
- CDKN1A (cyclin dependent kinase inhibitor 1A)
- IL10 (interleukin 10)
- SLC22A1 (solute carrier family 22 member 1)
- WFS1 (wolframin ER transmembrane glycoprotein)
- GAB1 (GRB2 associated binding protein 1)
- NR3C1 (nuclear receptor subfamily 3 group C member 1)
- RETN (resistin)
- MAPT (microtubule associated protein tau)
- PCBP1 (poly(rC) binding protein 1)
- MED19 (mediator complex subunit 19)
- C5 (complement C5)

Set: composite
